Organism: Danio rerio
Source: Gene Ontology annotations
Aspect: biological process
Evidence codes: IBA biological aspect of ancestor

Genes annotated directly (1):
- sdf4 (stromal cell derived factor 4): involved in, IBA

Further genes annotated to more specific terms (8):
cadps2, cadpsa, cadpsb, dchs1b, rasef2, stxbp1a, syt7a, syt7b

GO term: calcium-ion regulated exocytosis
The release of intracellular molecules (e.g. hormones, matrix proteins) contained within a membrane-bounded vesicle by fusion of the vesicle with the plasma membrane of a cell, induced by a rise in cytosolic calcium-ion levels.
Identifier: GO:0017156
Synonyms: calcium ion-dependent exocytosis
Parent terms: is a regulated exocytosis
Child terms with annotated genes: calcium ion-regulated exocytosis of neurotransmitter (1); cortical granule exocytosis (1); zymogen granule exocytosis (1); dense core granule exocytosis (4); calcium ion regulated lysosome exocytosis (2)
